Compound: NAPHAZOLINE HYDROCHLORIDE
Species: Homo sapiens
Database: DSigDB
Evidence: approved drug, PubChem bioassay activity

Targets (8):
- ADRA1A (adrenoceptor alpha 1A)
- ADRA1B (adrenoceptor alpha 1B)
- ADRA1D (adrenoceptor alpha 1D)
- ADRA2A (adrenoceptor alpha 2A)
- ADRA2B (adrenoceptor alpha 2B)
- ADRA2C (adrenoceptor alpha 2C)
- HTR1E (5-hydroxytryptamine receptor 1E)
- TAAR1 (trace amine associated receptor 1): EC50 0.14018 uM; IC50 1.154 uM
